Organism: Homo sapiens
Source: DIANA-TarBase v9

Targets supported by HITS-CLIP (131):
- ADAM22 (ADAM metallopeptidase domain 22)
- AFF4 (ALF transcription elongation factor 4)
- AFG3L2 (AFG3 like matrix AAA peptidase subunit 2)
- AGO2 (argonaute RISC catalytic component 2)
- ANKRD36 (ankyrin repeat domain 36)
- AQP4 (aquaporin 4)
- B3GNT9 (UDP-GlcNAc:betaGal beta-1,3-N-acetylglucosaminyltransferase 9)
- BBS10 (Bardet-Biedl syndrome 10)
- BRD4 (bromodomain containing 4)
- BRWD1 (bromodomain and WD repeat domain containing 1)
- CAMTA1 (calmodulin binding transcription activator 1)
- CASD1 (CAS1 domain sialic acid O acetyltransferase 1)
- CCND2 (cyclin D2)
- CCNT1 (cyclin T1)
- CDC50A (cell division cycle 50 P4-ATPase accessory subunit A)
- CDC73 (cell division cycle 73)
- CLASP1 (cytoplasmic linker associated protein 1)
- CNBP (CCHC-type zinc finger nucleic acid binding protein)
- CRIM1 (cysteine rich transmembrane BMP regulator 1)
- CRTAP (cartilage associated protein)
- CSE1L (chromosome segregation 1 like)
- CTNNA2 (catenin alpha 2)
- CXXC5 (CXXC finger protein 5)
- CYBRD1 (cytochrome b reductase 1)
- DLAT (dihydrolipoamide S-acetyltransferase)
- DNM3 (dynamin 3)
- EIF4G2 (eukaryotic translation initiation factor 4 gamma 2)
- EP400 (E1A binding protein p400)
- EPAS1 (endothelial PAS domain protein 1)
- FAF1 (Fas associated factor 1)
- FBXL16 (F-box and leucine rich repeat protein 16)
- FEM1B (fem-1 homolog B)
- FOXJ3 (forkhead box J3)
- FRYL (FRY like transcription coactivator)
- FUBP1 (far upstream element binding protein 1)
- FUT8 (fucosyltransferase 8)
- GFOD1 (Gfo/Idh/MocA-like oxidoreductase domain containing 1)
- GIGYF1 (GRB10 interacting GYF protein 1)
- GPBP1L1 (GC-rich promoter binding protein 1 like 1)
- GRSF1 (G-rich RNA sequence binding factor 1)
- GSK3B (glycogen synthase kinase 3 beta)
- GUCY1A2 (guanylate cyclase 1 soluble subunit alpha 2)
- HECTD2 (HECT domain E3 ubiquitin protein ligase 2)
- HERC1 (HECT and RLD domain containing E3 ubiquitin protein ligase family member 1)
- HNRNPH2 (heterogeneous nuclear ribonucleoprotein H2)
- HNRNPR (heterogeneous nuclear ribonucleoprotein R)
- HNRNPUL1 (heterogeneous nuclear ribonucleoprotein U like 1)
- IER3IP1 (immediate early response 3 interacting protein 1)
- IREB2 (iron responsive element binding protein 2)
- ITM2A (integral membrane protein 2A)
- ITPR1 (inositol 1,4,5-trisphosphate receptor type 1)
- KIF5B (kinesin family member 5B)
- KLHL11 (kelch like family member 11)
- KLHL32 (kelch like family member 32)
- LCOR (ligand dependent nuclear receptor corepressor)
- LDB2 (LIM domain binding 2)
- LRP1B (LDL receptor related protein 1B)
- LRP8 (LDL receptor related protein 8)
- MAML3 (mastermind like transcriptional coactivator 3)
- MAP3K15 (mitogen-activated protein kinase kinase kinase 15)
- MBNL2 (muscleblind like splicing regulator 2)
- MCOLN1 (mucolipin TRP cation channel 1)
- MED13L (mediator complex subunit 13L)
- MEF2C (myocyte enhancer factor 2C)
- MGAT3 (beta-1,4-mannosyl-glycoprotein 4-beta-N-acetylglucosaminyltransferase)
- MPDZ (multiple PDZ domain crumbs cell polarity complex component)
- MRPS9 (mitochondrial ribosomal protein S9)
- MSH2 (mutS homolog 2)
- MSH6 (mutS homolog 6)
- MTMR2 (myotubularin related protein 2)
- MTR (5-methyltetrahydrofolate-homocysteine methyltransferase)
- MTREX (Mtr4 exosome RNA helicase)
- MYO1C (myosin IC)
- NAP1L2 (nucleosome assembly protein 1 like 2)
- NCKAP1 (NCK associated protein 1)
- NDFIP1 (Nedd4 family interacting protein 1)
- NFATC3 (nuclear factor of activated T cells 3)
- NMT2 (N-myristoyltransferase 2)
- NR5A2 (nuclear receptor subfamily 5 group A member 2)
- NRN1 (neuritin 1)
- NRXN1 (neurexin 1)
- NUCKS1 (nuclear casein kinase and cyclin dependent kinase substrate 1)
- PDE10A (phosphodiesterase 10A)
- PDE3A (phosphodiesterase 3A)
- PDIA3 (protein disulfide isomerase family A member 3)
- PDS5B (PDS5 cohesin associated factor B)
- PHC3 (polyhomeotic homolog 3)
- PICALM (phosphatidylinositol binding clathrin assembly protein)
- PIK3C3 (phosphatidylinositol 3-kinase catalytic subunit type 3)
- PIP4K2A (phosphatidylinositol-5-phosphate 4-kinase type 2 alpha)
- PIP4K2B (phosphatidylinositol-5-phosphate 4-kinase type 2 beta)
- PLCXD3 (phosphatidylinositol specific phospholipase C X domain containing 3)
- POLR2B (RNA polymerase II subunit B)
- POMK (protein O-mannose kinase)
- RNF146 (ring finger protein 146)
- RPN2 (ribophorin II)
- RPS6KA3 (ribosomal protein S6 kinase A3)
- RSBN1 (round spermatid basic protein 1)
- SERP1 (stress associated endoplasmic reticulum protein 1)
- SF3B1 (splicing factor 3b subunit 1)
- SGCB (sarcoglycan beta)
- SLC16A7 (solute carrier family 16 member 7)
- SLK (STE20 like kinase)
- SMAP1 (small ArfGAP 1)
- SNRNP200 (small nuclear ribonucleoprotein U5 subunit 200)
- SREK1 (splicing regulatory glutamic acid and lysine rich protein 1)
- SS18 (SS18 subunit of BAF chromatin remodeling complex)
- STAU1 (staufen double-stranded RNA binding protein 1)
- STMN4 (stathmin 4)
- STRN (striatin)
- SV2C (synaptic vesicle glycoprotein 2C)
- SYF2 (SYF2 pre-mRNA splicing factor)
- SYNJ2BP (synaptojanin 2 binding protein)
- TAF4 (TATA-box binding protein associated factor 4)
- TCP1 (t-complex 1)
- TEAD1 (TEA domain transcription factor 1)
- TENT4A (terminal nucleotidyltransferase 4A)
- TENT4B (terminal nucleotidyltransferase 4B)
- TFG (trafficking from ER to golgi regulator)
- TJP1 (tight junction protein 1)
- TLE4 (TLE family member 4, transcriptional corepressor)
- TMEM184C (transmembrane protein 184C)
- TPM4 (tropomyosin 4)
- TPP2 (tripeptidyl peptidase 2)
- USP1 (ubiquitin specific peptidase 1)
- WASF1 (WASP family member 1)
- XYLT1 (xylosyltransferase 1)
- ZFHX4 (zinc finger homeobox 4)
- ZNF12 (zinc finger protein 12)
- ZNF644 (zinc finger protein 644)
- ZNF770 (zinc finger protein 770)

Targets supported by Luciferase Reporter Assay, Western Blot, qPCR (1):
CSNK2A1

microRNA: hsa-miR-337-3p
